Organism: Homo sapiens
Source: miEAA, miRTarBase mature

microRNAs (3):
hsa-miR-425-5p, hsa-miR-671-3p, hsa-miR-21-5p

microRNA set: KIFAP3
